GO term: articular cartilage development
Species: Xenopus tropicalis
Database: Gene Ontology annotations
Description: The process whose specific outcome is the progression of articular cartilage over time, from its formation to the mature structure.
Identifier: GO:0061975
Synonyms: articular cartilage of joint development
Parent terms: is a cartilage development
Aspect: biological process
Evidence codes: IBA biological aspect of ancestor

Genes annotated directly (3):
- optc (opticin): involved in, IBA
- ogn (osteoglycin): involved in, IBA
- epyc (epiphycan): involved in, IBA
